Thalamus, sensory-motor cortex related
Mus musculus (genes given as human orthologs), Harmonizome dataset Allen Brain Atlas Adult Mouse Brain Tissue Gene Expression Profiles

Set type: tissue
Association: gene-tissue associations by differential expression of gene across tissues
Measurement: gene expression by in situ hybridization

High expression (314):
GJC1, THEMIS, ADARB2, CRYBB3, MYO5A, EML3, SOCS6, FHDC1, KHDC4, FRYL, ABHD12B, PPARD, EXTL3, SPTLC2, RAB37, PEAK1, SH3D19, RHOU, MCU, SLC35E2B, GLRX2, SECISBP2L, CRYBG1, IFT57, TNNT1,
LHFPL6, MRPS9, TMEM131, LEF1, GGT7, ERO1B, IRAG1, ADARB1, NSMF, SYT9, TBC1D14, MB21D2, PRKCD, VANGL1, TAFA4, PCDHA1, PPP2R5D, PTPN4, TSPAN14, ZNF804A, ADGRF5, PDZD8, GPR12, IYD, NUP37,
SYNJ2, RRP9, F2R, IFNB1, SNAPC5, SAMD5, KDM3B, LAMP2, GDF11, NEK1, PLEKHG1, MAP3K21, PPP4R4, SCUBE2, RAMP3, ZFAT, FAM110B, ADAMTS19, KCNC2, BMERB1, AFAP1, IAH1, TP63, TBC1D25, GBE1,
HEXIM1, RTTN, ATP5F1D, PTPN3, RHOB, RAB4A, GDPD5, LCN8, RORA, TTLL7, OGFRL1, PALM2AKAP2, DEPDC5, BOD1L1, LRTM2, OAS2, DLST, DNAAF19, SLC25A37, NCEH1, GLIPR2, CAPN10, GABBR2, FRAS1, CAMK1D,
PTPN7, SLCO1B3, AMOTL1, TEX56P, SASH1, CACNB2, NCBP3, GABRA4, ATP11C, CCDC175, ARL5C, SIAH1, PLCB4, UROS, FBXO9, RGS16, CCDC136, TLCD4, DNAI1, CLPX, GABRD, TMEM139, EPO, XYLT2, ADAMTS15,
SERGEF, CACNA1C, EHBP1, FAM20C, CEND1, KRT31, OGG1, NDUFA10, KCNQ3, ZBTB38, TTC19, IGF1R, IL9R, LRRTM1, HYCC2, IQCK, REEP2, CLMN, SHISAL1, GZMA, CNKSR1, MTMR7, EML1, FAR2, INPP4B,
NRIP3, TLN2, MEDAG, ZMAT4, CHRNA4, SHC3, MEGF9, RELL1, BOK, WRAP73, PALLD, ADGRA1, NUP35, PLGRKT, AMN, SLC22A16, RAB3C, WRN, RORB, ZNF585A, CETN1, GPC1, OPN3, VSIG8, PLEC,
OR52B4, PALS2, TFCP2L1, NRL, PDP1, OR6A2, ANAPC7, KLHL11, GSS, IRS2, ARL3, GRM1, SRXN1, NTNG1, MYH13, FLNB, SLITRK6, BTBD6, FEZ2, AGFG1, CNKSR3, HOMER2, RASL11A, SURF6, ANKRD34C,
ENAH, ARSA, ARHGAP28, PKD2, YBEY, MYO1B, RGS8, CKAP4, CNTN4, MYBPH, UNC5C, PHACTR4, PPM1H, ITGB3, C11orf87, FIGN, TRMT10C, MANBA, CCDC134, CDYL, GRK3, ABCA9, TMEM220, B4GALT5, NT5DC3,
FAM163A, GALNT17, CATSPERZ, CHRNB2, AKR1E2, TBC1D22A, RRAD, ACKR3, WDR5, FZD6, ESYT2, USP44, GABRB2, OSBPL5, ADCY10, ATP2A2, ENTREP1, TFEB, PGM5, CPLX1, SPOCK1, DDAH1, REV1, PKP2, PLEKHD1,
PRSS37, TEKT5, MICAL2, MMGT1, BCL7C, TMEM163, TAS2R13, UNC45A, PAXX, IL1RAP, MLF2, WFDC9, CBX4, AVPI1, ZDHHC11, RAP1GAP, ZFAND6, PCP4, VCF1, MLEC, MIEF2, DCLK2, UGT2A1, IL18R1, HRH3,
IRF2, GRK1, SLC45A1, MRPS28, IFT122, MGST3, FEN1, MEF2A, CSE1L, POLR1E, CTNNBIP1, SLC25A41, NIN, CTRC, APBB2, PPP2CB, KCNJ9, NR2F1, HR, GHDC, PDE7B, NCAPD3, TRDMT1, TSG101, CTHRC1,
ELMO1, CTSF, LRRN2, SFMBT2, KITLG, SEPTIN10, ZDHHC14, SPOCK3, TBCK, CEL, TCF7L2, TXK, TSPAN11, NDUFS4

Low expression (146):
- FSCN3 (fascin actin-bundling protein 3)
- SLC67A2 (solute carrier family 67 member 2)
- PJVK (pejvakin)
- C1orf115 (chromosome 1 open reading frame 115)
- TSR3 (TSR3 ribosome maturation factor)
- ZFP82 (ZFP82 zinc finger protein)
- CDKL4 (cyclin dependent kinase like 4)
- PUDP (pseudouridine 5'-phosphatase)
- ZNF518A (zinc finger protein 518A)
- LIPH (lipase H)
- GARIN5A (golgi associated RAB2 interactor 5A)
- ARL14 (ARF like GTPase 14)
- SPEF2 (sperm flagellar and cilia associated 2)
- SOX5 (SRY-box transcription factor 5)
- KBTBD12 (kelch repeat and BTB domain containing 12)
- GCNT2 (glucosaminyl (N-acetyl) transferase 2 (I blood group))
- CROCC (ciliary rootlet coiled-coil, rootletin)
- P2RX2 (purinergic receptor P2X 2)
- GIPC2 (GIPC PDZ domain containing family member 2)
- PIERCE1 (piercer of microtubule wall 1)
- CFI (complement factor I)
- HOXA6 (homeobox A6)
- STEAP3 (STEAP3 metalloreductase)
- MOB3A (MOB kinase activator 3A)
- HUNK (hormonally up-regulated Neu-associated kinase)
- CIMAP1C (ciliary microtubule associated protein 1C)
- NUDCD2 (NudC domain containing 2)
- RBIS (ribosomal biogenesis factor)
- KLHDC8B (kelch domain containing 8B)
- TMBIM4 (transmembrane BAX inhibitor motif containing 4)
- OR1D2 (olfactory receptor family 1 subfamily D member 2)
- OR6B1 (olfactory receptor family 6 subfamily B member 1)
- EPB41L1 (erythrocyte membrane protein band 4.1 like 1)
- TAS2R40 (taste 2 receptor member 40)
- PGR (progesterone receptor)
- COX4I2 (cytochrome c oxidase subunit 4I2)
- CABYR (calcium binding tyrosine phosphorylation regulated)
- EPB41L5 (erythrocyte membrane protein band 4.1 like 5)
- CUL4B (cullin 4B)
- CCDC178 (coiled-coil domain containing 178)
- C8orf58 (chromosome 8 open reading frame 58)
- HM13 (histocompatibility minor 13)
- GLOD5 (glyoxalase domain containing 5)
- TAS2R7 (taste 2 receptor member 7)
- TLR8 (toll like receptor 8)
- HEMGN (hemogen)
- EGLN3 (egl-9 family hypoxia inducible factor 3)
- EML5 (EMAP like 5)
- MRGPRX3 (MAS related GPR family member X3)
- A1CF (APOBEC1 complementation factor)
- TLR1 (toll like receptor 1)
- CYP4F2 (cytochrome P450 family 4 subfamily F member 2)
- DMBX1 (diencephalon/mesencephalon homeobox 1)
- DNAH14 (dynein axonemal heavy chain 14)
- ACTL7B (actin like 7B)
- ZNF503 (zinc finger protein 503)
- SPX (spexin hormone)
- LRIT1 (leucine rich repeat, Ig-like and transmembrane domains 1)
- COQ4 (coenzyme Q4)
- GPR156 (G protein-coupled receptor 156)
- FTCD (formimidoyltransferase cyclodeaminase)
- CFAP65 (cilia and flagella associated protein 65)
- MKRN2OS (MKRN2 opposite strand)
- SAMD11 (sterile alpha motif domain containing 11)
- RPAP1 (RNA polymerase II associated protein 1)
- HYKK (hydroxylysine kinase)
- AADACL4 (arylacetamide deacetylase like 4)
- TNFRSF11B (TNF receptor superfamily member 11b)
- CHMP2A (charged multivesicular body protein 2A)
- ABCB4 (ATP binding cassette subfamily B member 4)
- EPGN (epithelial mitogen)
- SYN3 (synapsin III)
- RHBDL3 (rhomboid like 3)
- PIGF (phosphatidylinositol glycan anchor biosynthesis class F)
- PLA2G2D (phospholipase A2 group IID)
- PDK4 (pyruvate dehydrogenase kinase 4)
- PRIMPOL (primase and DNA directed polymerase)
- SLC15A3 (solute carrier family 15 member 3)
- FNDC11 (fibronectin type III domain containing 11)
- ANKFN1 (ankyrin repeat and fibronectin type III domain containing 1)
- PPEF2 (protein phosphatase with EF-hand domain 2)
- SLURP1 (secreted LY6/PLAUR domain containing 1)
- CCL1 (C-C motif chemokine ligand 1)
- PSMF1 (proteasome inhibitor subunit 1)
- STXBP5L (syntaxin binding protein 5L)
- HOXB3 (homeobox B3)
- SLC39A11 (solute carrier family 39 member 11)
- GRK4 (G protein-coupled receptor kinase 4)
- LEP (leptin)
- RYR2 (ryanodine receptor 2)
- COL6A1 (collagen type VI alpha 1 chain)
- BOLA1 (bolA family member 1)
- ARHGAP33 (Rho GTPase activating protein 33)
- RADIL (Rap associating with DIL domain)
- GTF2A2 (general transcription factor IIA subunit 2)
- KDM8 (lysine demethylase 8 (putative))
- FANCD2OS (FANCD2 opposite strand)
- ANO2 (anoctamin 2)
- KRT28 (keratin 28)
- OTX1 (orthodenticle homeobox 1)
- CHTF18 (chromosome transmission fidelity factor 18)
- TBC1D8B (TBC1 domain family member 8B)
- PPP1R3B (protein phosphatase 1 regulatory subunit 3B)
- GREB1L (GREB1 like retinoic acid receptor coactivator)
- VANGL2 (VANGL planar cell polarity protein 2)
- SRGAP3 (SLIT-ROBO Rho GTPase activating protein 3)
- POU2F3 (POU class 2 homeobox 3)
- BBS10 (Bardet-Biedl syndrome 10)
- POLH (DNA polymerase eta)
- LRRC30 (leucine rich repeat containing 30)
- CLDN4 (claudin 4)
- GPR85 (G protein-coupled receptor 85)
- ALDH1L2 (aldehyde dehydrogenase 1 family member L2)
- ANO9 (anoctamin 9)
- LIN54 (lin-54 DREAM MuvB core complex component)
- CNR1 (cannabinoid receptor 1)
- HSD3B1 (hydroxy-delta-5-steroid dehydrogenase, 3 beta- and steroid delta-isomerase 1)
- GORASP1 (golgi reassembly stacking protein 1)
- TUBE1 (tubulin epsilon 1)
- TMEM109 (transmembrane protein 109)
- CDKN1A (cyclin dependent kinase inhibitor 1A)
- PDGFC (platelet derived growth factor C)
- TMEM231 (transmembrane protein 231)
- CD84 (CD84 molecule)
- PARM1 (prostate androgen-regulated mucin-like protein 1)
- TRAM2 (translocation associated membrane protein 2)
- CADM1 (cell adhesion molecule 1)
- KRT32 (keratin 32)
- PARP9 (poly(ADP-ribose) polymerase family member 9)
- AKR1B1 (aldo-keto reductase family 1 member B)
- MCEMP1 (mast cell expressed membrane protein 1)
- FBXO47 (F-box protein 47)
- SSH2 (slingshot protein phosphatase 2)
- RPL12 (ribosomal protein L12)
- TBL1X (transducin beta like 1 X-linked)
- MAPK12 (mitogen-activated protein kinase 12)
- ACAP1 (ArfGAP with coiled-coil, ankyrin repeat and PH domains 1)
- GATA6 (GATA binding protein 6)
- MRPS6 (mitochondrial ribosomal protein S6)
- TRIQK (triple QxxK/R motif containing)
- MLC1 (modulator of VRAC current 1)
- RAG2 (recombination activating 2)
- AKR1D1 (aldo-keto reductase family 1 member D1)
- BCL6 (BCL6 transcription repressor)
- SERPINI1 (serpin family I member 1)
- NAF1 (nuclear assembly factor 1 ribonucleoprotein)
